GO term: negative regulation of synaptic assembly at neuromuscular junction
Species: Drosophila melanogaster
Database: Gene Ontology annotations
Description: Any process that stops, prevents, or reduces the frequency, rate or extent of synaptic assembly at neuromuscular junction.
Identifier: GO:0045886
Synonyms: down regulation of synaptic growth at neuromuscular junction; down-regulation of synaptic growth at neuromuscular junction; downregulation of synaptic growth at neuromuscular junction
Parent terms: is a regulation of synaptic assembly at neuromuscular junction; is a negative regulation of developmental growth; is a negative regulation of synapse assembly; is a negative regulation of neuromuscular junction development
Regulates: negatively regulates synaptic assembly at neuromuscular junction
Aspect: biological process
Evidence codes: IEA electronic annotation; IGI genetic interaction; IMP mutant phenotype

Genes annotated directly (44):
- Abl (Abl tyrosine kinase): involved in, IMP PMID:19675132
- Akt (Akt kinase): involved in, IMP PMID:23393158
- Cip4 (Cdc42-interacting protein 4): involved in, IMP PMID:21041451
- Csk (C-terminal Src kinase): involved in, IEA
- Dad (Daughters against dpp): acts upstream of, IMP PMID:21041451 | involved in, IMP PMID:23439121
- dbo (diablo): involved in, IMP PMID:16408305; IMP PMID:27736876
- ena (enabled): involved in, IMP PMID:19915559; IMP PMID:24718988
- ewg (erect wing): involved in, IMP PMID:18419806
- Fak (Focal adhesion kinase): involved in, IMP PMID:18925939; IMP PMID:23054837; IMP PMID:23175848
- Fmr1 (Fragile X messenger ribonucleoprotein 1): involved in, IMP PMID:23439121; IMP PMID:32107003
- Fsn (F-box synaptic protein): involved in, IGI with hiw PMID:17697379; IMP PMID:17697379
- Galphao (G protein alpha subunit o): involved in, IMP PMID:22553037
- gig (gigas): involved in, IMP PMID:23393158
- hiw (highwire): involved in, IMP PMID:15046722; IGI with Fsn PMID:17697379; IGI with Rae1 PMID:21874015; IMP PMID:21874015; 2 more
- Itgbn (Integrin betanu subunit): involved in, IMP PMID:18925939; IMP PMID:23054837
- LanA (Laminin A): involved in, IMP PMID:23054837
- Liprin-gamma (Liprin-gamma): involved in, IGI with Liprin-beta PMID:21084592
- Mob2 (Mob2): involved in, IMP PMID:23979583
- Mob4 (MOB kinase activator 4): involved in, IMP PMID:20392941
- mr (morula): involved in, IMP PMID:15550251
- nanos (nanos): involved in, IMP PMID:19403823
- Nf1 (Neurofibromin 1): involved in, IMP PMID:23175848
- nwk (nervous wreck): involved in, IMP PMID:14980202; IGI with Snx16 PMID:21464232
- Octbeta1R (Octopamine beta1 receptor): involved in, IMP PMID:22553037
- Patr-1 (Protein associated with topo II related - 1): involved in, IMP PMID:23097047
- plum (plum): involved in, IMP PMID:23664613
- Rae1 (Rae1): involved in, IGI with hiw PMID:21874015; IMP PMID:21874015
- raptor (raptor): involved in, IMP PMID:23393158
- scb (scab): involved in, IGI with Fak PMID:18925939
- sgg (shaggy): involved in, IMP PMID:18832361; IGI with Pi3K92E PMID:25764078
- SkpA (SKP1-related A): involved in, IMP PMID:24948796
- spartin (spartin): involved in, IMP PMID:23439121
- spas (spastin): involved in, IMP PMID:15562320
- spict (spichthyin): involved in, IMP PMID:17220882
- Src42A (Src oncogene at 42A): involved in, IGI with Fak PMID:18925939; IEA
- Src64B (Src oncogene at 64B): involved in, IGI with Fak PMID:18925939; IEA
- stj (straightjacket): involved in, IMP PMID:18171920
- Strip (Striatin interacting protein): involved in, IMP PMID:27545887
- Syp (Syncrip): involved in, IMP PMID:25171822
- Tao (Tao): involved in, IMP PMID:31002474
- TBPH (TAR DNA-binding protein-43 homolog): involved in, IMP PMID:21673800
- Ube3a (Ubiquitin protein ligase E3A): involved in, IMP PMID:27232889
- unc-104 (uncoordinated-104): involved in, IMP PMID:23770702
- WASp (WASp): involved in, IMP PMID:14980202; IMP PMID:21041451
